# PMC9528698-NIHMS1835045-supplement-Supp Table 34 10.xlsx-TTN control-Gene TTN

Organism: Homo sapiens
Source: Enrichr library Rummagene kinases
Set type: gene sets mined from supplementary tables of open-access papers
Resource: https://rummagene.com/

Genes (394):
TRAF5, RASIP1, RAB27A, KIAA0825, FNDC3B, MAP3K5, MTMR9, FOSL2, GATA6, NCKIPSD, MEF2D, SFMBT2, PRKAB1, ZFYVE28, SH3RF1, LDLRAD4, EPB41L5, TPST2, HEG1, TFEB, USP36, FCHSD2, SRGAP2, INTS3, SNED1,
JDP2, AFF1, ECE1, PRDM11, ADGRG6, NASP, TIPARP, NR4A3, CRTAC1, LMBR1, DSCAML1, LNX1, DLGAP4, HBB, ME3, KPNA6, CNR1, PSEN1, SORBS3, PDIA5, TBCD, AFAP1L1, NCOA7, TMC7, CLMN,
LPL, MTHFD1L, STAT5B, PHC2, VAV2, SH3RF3, SETD3, PDE8A, PPP1CB, ELL2, HIF3A, DHRS3, SLC9D1, JARID2, SMAD3, ZFHX3, MYL2, HIC2, KLF7, SNX25, LLGL2, GRB10, SH2D3C, GABBR1, PRKAG2,
NR4A1, SCN1B, ARAP3, TACC1, PLEKHG1, PRSS23, PINK1, CYP4B1, ZBTB16, ANO2, CDC42BPB, STARD8, PHF20, EEF1A2, ITSN2, SSBP3, DOCK5, ZNF251, SEPTIN9, ABR, STX2, RNF115, OSBPL5, KIAA1671, DLL1,
COL25A1, NFATC1, CABLES1, MECOM, MARK3, CCNH, PRKAR2A, MN1, SLC66A2, EGR1, RASSF1, PIEZO1, ZHX2, SMCHD1, ADD1, TSC22D3, FOXO3, TMCC3, ARRDC2, ARIH2, AVIL, GRIN2B, ZNF263, KCTD1, TCF7L1,
FMN1, NXN, ADGRL1, ABLIM3, RNF217, DIXDC1, MIDEAS, POLR3C, THRB, LIFR, HYAL1, DDX27, TLE1, CRTC3, ADIPOR2, RAPGEF3, WASF2, CTIF, PXN, GAS6, CDC42SE1, EXOC3L2, GIT1, AFMID, NAV2,
RYBP, GPD2, STK24, KCNH4, CKB, SUSD6, ITGA5, ECD, RPS6KA2, ELN, CCM2L, ADAMTSL2, EMP2, CYTH1, FKBP5, IRAK3, INMT, HBA2, GRK5, NEDD9, PLCXD3, LRP5, PIP4K2A, NDRG1, CORO2B,
OGA, SKI, RPS6KA5, PCDH19, SLC44A5, IL13RA1, NINJ2, SPIRE1, ANKS1A, CERK, WNT9A, TLN2, SH3GL1, CPEB3, ARHGAP26, EGFR, MT2A, PKD2, RNF122, PTPRM, TAF13, SOS2, EMP1, PIP5K1C, SH3BGRL2,
SIN3B, AHDC1, BPTF, CACNB4, B4GALT1, PDE2A, GALNT18, TPO, ACACB, CCDC68, CHST3, ESYT2, SASH1, CRACDL, ITGA10, PLVAP, FGD5, NCOR2, DUSP5, PER1, FAM20C, ATOH8, MED13L, SNRK, MAP4,
LYST, ZNF750, CSNK1E, TIPE3, PON2, AGO2, TMEM132C, EPAS1, IMMP2L, IGSF9B, DOC2B, PECAM1, SIK1, RORA, FOS, BAIAP2, ST3GAL1, ERGIC1, RIMKLB, KIAA1755, UCK2, PRELID2, UNC13B, ZNF274, GFOD1,
TIMP3, LRRC1, MMP28, SLC41A3, DENND3, PKIG, ATP11B, ALPK3, CCND3, MYL3, EPB41L2, YBX3, WNT9B, MCM3AP, LENG8, NRG3, SLCO2A1, ZNF704, TPD52L1, RASAL2, WNK1, PARVB, MAFF, DCUN1D2, AKT3,
EPB41L3, FMNL3, ATOSA, LSS, IFFO2, BCKDHB, HBD, FLT1, CCNY, NPPB, CLEC1A, SORBS1, FGD4, KDM3A, CAB39, ATXN3, ELMO1, PDE9A, GSE1, TMEM233, MCL1, TSPAN9, POSTN, DENND2A, DOCK9,
CSRNP1, ACAD9, SLC25A29, TNNI3, SPRED2, OLFM1, SPTBN1, HPCAL1, TPTEP2-CSNK1E, APOLD1, PITPNC1, SMARCA2, EHBP1, RREB1, ABLIM1, ITGA9, MB, PPP4R3A, NHSL3, ACTC1, ACSL3, ACSL5, CD160, SREBF2, MARK4,
ANKRD11, INSR, WWTR1, PKD1, UBN2, NPPA, KIAA0232, KDM6A, REV1, SMAD6, FAM78A, ZNF516, CDA, STK38, HIVEP2, EEPD1, CHST15, SPSB1, PARP8, MCF2L, PACSIN2, SMAP2, MYO5C, PELI2, CRACR2B,
TMEM184B, PRDM6, RIN3, SIRT5, CPAP, NCALD, KLF9, SLC75A1, TPM1, KLF12, MLLT3, MAST3, MT1X, CNOT12, UMODL1, SKIL, CDC42EP5, HBA1, MAOA, TNS1, SLC4A7, ART1, CMKLR1, IP6K2, TAMALIN,
SAMD11, TLK1, COL8A1, FMNL2, FGFR1, SEMA5B, GRAMD4, DIP2C, FOSB, EBF3, PLCB4, PPP1R16B, NR4A2, CD109, F2RL3, MKNK2, NHSL1, KALRN, AKAP12

Study: PMC9528698
